# choline transport

Organism: Dictyostelium discoideum
Source: Gene Ontology annotations
Aspect: biological process
Evidence codes: ISS sequence or structural similarity

The directed movement of choline into, out of or within a cell, or between cells, by means of some agent such as a transporter or pore. Choline (2-hydroxyethyltrimethylammonium) is an amino alcohol that occurs widely in living organisms as a constituent of certain types of phospholipids and in the neurotransmitter acetylcholine.

Genes annotated directly (1):
- slc44a2 (solute carrier family 44 protein member 2): involved in, ISS

Identifier: GO:0015871
Parent terms: is a nitrogen compound transport
